# long-chain fatty acid metabolic process (GO:0001676)

Organism: Caenorhabditis elegans
Source: WormEnrichr library GO Biological Process GeneRIF Predicted zscore
Set type: genes predicted for the term from their co-expression with genes already linked to it

Genes (199):
aagr-1, aagr-2, abhd-3.2, AC3.5, acl-7, acox-1.4, acs-1, acs-5, act-5, ads-1, adt-2, amt-4, apy-1, asb-2, asp-2, asp-3, asp-5, atic-1, atn-1, bas-1, bcat-1, bcf-1, bckd-1B, bgal-2, C01B10.3,
C05D12.3, C05D2.8, C06H5.6, C18A11.3, C18B2.5, C23H3.2, C26B9.5, C29F3.7, C31H5.6, C44H9.6, C45E5.1, C49A9.2, C49A9.3, cah-3, cept-1, cgr-1, clec-160, clec-56, clec-57, cnnm-2, cpr-5, cpz-2, csq-1, ctsa-2, ctsa-3.1,
daf-36, dct-6, del-6, dhcr-24, dhs-3, dpyd-1, dsc-4, ech-7, elo-2, elo-5, elo-6, ent-7, eppl-1, exc-15, F07A11.4, F09B12.3, F17C11.12, F21D5.3, F28H7.3, F32H5.1, F35C8.5, F38B6.4, F46H5.7, F56F10.1, F58G6.7,
far-8, fard-1, fshr-1, gas-1, gba-1, gcp-2.1, gcst-1, ges-1, gldc-1, glt-1, gly-5, got-1.2, gst-26, gst-27, gta-1, gtl-1, H43E16.1, haao-1, haf-4, haf-9, hpd-1, hpo-34, hrg-11.2, hrg-11.3, hrg-11.4,
idhg-2, ifb-1, inx-16, irg-7, irg-8, itr-1, itx-1, K04A8.1, K09G1.1, K12H4.7, kola-2, kola-5, lbp-6, ldp-1, lys-8, mans-2, math-26, mct-3, mct-4, mua-6, nep-17, nep-22, nhx-2, nkb-3, nrf-6,
nrfl-1, nspg-10, nspg-13, nspg-6, nspg-7.1, oat-1, oatr-1, pacs-1, papl-1, pcp-1, pcp-2, pcp-3, pcp-4, pept-1, pes-9, pfas-1, pgm-2, pgp-3, pho-1, pmp-1, pmt-2, pqn-22, ptr-14, ptr-21, ptr-24,
R07E3.1, R09F10.1, R09H10.5, R10H10.3, rhr-1, scav-1, slc-36.2, smp-2, spin-1, spl-1, sptl-1, sptl-2, sptl-3, srdh-1, strt-10, T05E12.6, T08B1.1, T10G3.3, T16G12.1, T19D12.1, T21C9.6, T28F3.8, tald-1, tba-4, tdo-2,
tmem-135, tre-3, tre-4, ucr-2.2, ugt-17, ugt-48, vha-11, vha-12, vha-16, vha-20, vha-4, vha-6, xdh-1, Y16B4A.2, Y32F6A.4, Y43C5A.2, Y49E10.18, Y54E10A.17, Y54F10AM.8, Y7A5A.1, zipt-13, zipt-2.1, ZK1320.3, ZK1321.4
